Organism: Canis lupus familiaris
Source: Gene Ontology annotations
Aspect: biological process
Evidence codes: IBA biological aspect of ancestor; IEA electronic annotation

Genes annotated directly (1):
- USP50 (ubiquitin specific peptidase 50): involved in, IBA

Genes annotated directly: involved in, IEA (15):
- AKTIP (AKT interacting protein)
- CHMP2B (charged multivesicular body protein 2B)
- DNAJC13 (DnaJ heat shock protein family (Hsp40) member C13)
- EXOC8 (exocyst complex component 8)
- FHIP1B (FHF complex subunit HOOK interacting protein 1B)
- HOOK1 (hook microtubule tethering protein 1)
- HOOK2 (hook microtubule tethering protein 2)
- HOOK3 (hook microtubule tethering protein 3)
- PI4K2A (phosphatidylinositol 4-kinase type 2 alpha)
- PLEKHA3 (pleckstrin homology domain containing A3)
- PLEKHJ1 (pleckstrin homology domain containing J1)
- SQSTM1 (sequestosome 1)
- UBR4 (ubiquitin protein ligase E3 component n-recognin 4)
- VPS18 (VPS18 core subunit of CORVET and HOPS complexes)
- WASHC4 (WASH complex subunit 4)

Genes annotated directly: involved in, IBA; IEA (10):
- ANXA8L1 (annexin A8-like 1)
- ARFGEF2 (ADP ribosylation factor guanine nucleotide exchange factor 2)
- PHETA1 (PH domain containing endocytic trafficking adaptor 1)
- PHETA2 (PH domain containing endocytic trafficking adaptor 2)
- PI4K2B (phosphatidylinositol 4-kinase type 2 beta)
- PLEKHF1 (pleckstrin homology and FYVE domain containing 1)
- PLEKHF2 (pleckstrin homology and FYVE domain containing 2)
- USP8 (ubiquitin specific peptidase 8)
- VPS11 (VPS11 core subunit of CORVET and HOPS complexes)
- WASHC5 (WASH complex subunit 5)

Further genes annotated to more specific terms (10):
- CORO1C (coronin 1C)
- RAB11A (RAB11A, member RAS oncogene family)
- RAB27A (RAB27A, member RAS oncogene family)
- RILP (Rab interacting lysosomal protein)
- STAM (signal transducing adaptor molecule)
- STAM2 (signal transducing adaptor molecule 2)
- TMCC1 (transmembrane and coiled-coil domain family 1)
- VPS37B (VPS37B subunit of ESCRT-I)
- VPS37C (VPS37C subunit of ESCRT-I)
- VPS4A (vacuolar protein sorting 4 homolog A)

GO term: endosome organization
A process that is carried out at the cellular level which results in the assembly, arrangement of constituent parts, or disassembly of endosomes.
Identifier: GO:0007032
Synonyms: endosome organisation
Parent terms: is a vesicle organization; part of endomembrane system organization
Child terms with annotated genes: multivesicular body organization (7); intralumenal vesicle formation (1); endosome membrane tubulation (2)
